triterpenoid biosynthetic process
Saccharomyces cerevisiae S288C, Gene Ontology annotations

The chemical reactions and pathways resulting in the formation of triterpenoid compounds, terpenoids with six isoprene units.

Identifier: GO:0016104
Synonyms: triterpenoid anabolism; triterpenoid biosynthesis; triterpenoid formation; triterpenoid synthesis
Parent terms: is a triterpenoid metabolic process; is a terpenoid biosynthetic process
Aspect: biological process
Evidence codes: IEA electronic annotation; RCA reviewed computational analysis

Genes annotated directly (3):
- ERG1 (squalene monooxygenase): involved in, RCA
- ERG7 (lanosterol synthase ERG7): involved in, IEA
- ERG9 (bifunctional farnesyl-diphosphate farnesyltransferase/squalene synthase): involved in, RCA
